# DMAP1

Organism: Homo sapiens
Source: miEAA, NPInter mature

microRNAs (10):
- hsa-miR-1183
- hsa-miR-1243
- hsa-miR-1252-5p
- hsa-miR-3154
- hsa-miR-3164
- hsa-miR-331-3p
- hsa-miR-449b-3p
- hsa-miR-509-3p
- hsa-miR-518c-3p
- hsa-miR-548q
